cerebral palsy
Rattus norvegicus, Alliance of Genome Resources disease annotations

A brain disease that is caused by damage to the motor control centers of the developing brain during pregnancy, during childbirth or after birth, which affects muscle movement and balance.

Identifier: DOID:1969
Synonyms: congenital cerebral palsy; CP; infantile cerebral palsy
Parent terms: is a Chronic Brain Damage
Child terms with annotated genes: spastic cerebral palsy (14); Renpenning syndrome (1)
Evidence codes: IEA electronic annotation; IEP expression pattern

Associated genes (6):
- Add1 (adducin 1): implicated via orthology, IEA based on hts (Dme)
- Add2 (adducin 2): implicated via orthology, IEA based on hts (Dme)
- Add3 (adducin 3): implicated via orthology, IEA based on hts (Dme)
- Agap1 (ArfGAP with GTPase domain, ankyrin repeat and PH domain 1): implicated via orthology, IEA based on agap1 (Dre)
- Aif1 (allograft inflammatory factor 1): marker, IEP PMID:19010395
- Alox5ap (arachidonate 5-lipoxygenase activating protein): implicated via orthology, IEA based on ALOX5AP (Hsa)

Further genes annotated to more specific terms (12):
Ap4s1, Ap4b1, Ap4e1, Gad2, Gad1, Ap4m1, Sec31a, Sec31b, Hpdl, Kank1, Pqbp1, Wdr45b
